NAD salvage
Homo sapiens, HumanCyc, ConsensusPathDB

Genes (4):
NMNAT1 NAMPT NMNAT3 NMNAT2
